GO term: sucrose biosynthetic process
Species: Canis lupus familiaris
Database: Gene Ontology annotations
Description: The chemical reactions and pathways resulting in the formation of sucrose, the disaccharide fructofuranosyl-glucopyranoside.
Identifier: GO:0005986
Synonyms: sucrose anabolism; sucrose biosynthesis; sucrose formation; sucrose synthesis
Parent terms: is a sucrose metabolic process; is a disaccharide biosynthetic process
Aspect: biological process
Evidence codes: IEA electronic annotation

Genes annotated directly (2):
- FBP2 (fructose-bisphosphatase 2): involved in, IEA
- FBP1 (fructose-bisphosphatase 1): involved in, IEA
